Organism: Homo sapiens
Source: Enrichr library Rummagene transcription factors
Set type: gene sets mined from supplementary tables of open-access papers
Resource: https://rummagene.com/

Genes (122):
ACVR2A, ACVR2B, ALCAM, ANKRD50, BHLHE40, BMPR1A, CDH6, CDON, CNBP, CNDP2, CNN3, COL11A1, CTSB, CTSH, CXCR4, DACH1, DCT, DEGS1, DISC1, DLG1, DLL1, DLX2, DPYSL2, DTNBP1, EDN1,
EFNB1, EFNB2, EIF2S1, ERBB2, ERBB3, FGFR1, FGFRL1, FRZB, FZD3, FZD7, GDF6, GMPS, GPD1, GPR143, GSC, HAND2, HES1, HHIP, HOXA3, IGFBP3, IL17RD, KAT6A, KCTD15, KRT18, L1CAM,
LAMA5, LATS2, LEF1, LMO4, LOXL3, LRMDA, MAFB, MARVELD1, MEF2A, MEF2C, MEIS1, MITF, MOCOS, MREG, MSX2, NRG1, NRG2, NRP1, NRP2, OCRL, PAH, PAX3, PAX7, PBX1, PCDH10,
PCNA, PEPD, PLCB3, PMEL, PNP, POU3F3, PRDX1, PTTG1IP, RAB7A, RARA, RARG, RDH10, RET, RNF41, RTKN, RUNX2, RXRA, RXRG, SDC4, SEMA3F, SFRP1, SFRP5, SLC22A7, SLC39A1, SLC4A2,
SLMAP, SMAD4, SMARCA4, SNAI1, SNAI2, SOX10, SOX4, TFAP2A, TFAP2C, TFAP2E, TNC, TRAF4, TWIST1, TWIST2, UBE2I, VGLL2, WNT1, WNT11, WNT5B, WTIP, ZEB2, ZFP36L1

Set: PMC7880683-elife-64370-supp3.xlsx-SATB2- And NC-associated genes-ABCC4 SATB2
Study: PMC7880683
